Gene list: HCFC1 (part 2 of 4)
Species: Homo sapiens
Database: Harmonizome dataset ENCODE Transcription Factor Targets
Description: host cell factor C1. This gene is a member of the host cell factor family and encodes a protein with five Kelch repeats, a fibronectin-like motif, and six HCF repeats, each of which contains a highly specific cleavage signal. This nuclear coactivator is proteolytically cleaved at one of the six possible sites, resulting in the creation of an N-terminal chain and the corresponding C-terminal chain. The final form of this protein consists of noncovalently bound N- and C-terminal chains. The protein is involved in control of the cell cycle and transcriptional regulation during herpes simplex virus infection. Alternatively spliced variants which encode different protein isoforms have been described; however, not all variants have been fully characterized. [provided by RefSeq, Jul 2008] (NCBI Entrez Gene Database, 3054)
Link: http://www.ncbi.nlm.nih.gov/gene/3054
Set type: transcription factor
Association: target gene-transcription factor associations by binding of transcription factor near transcription start site of gene
Measurement: transcription factor DNA-binding by ChIP-seq

Genes, continued:
DHRSX, DHTKD1, DHX15, DHX16, DHX29, DHX30, DHX32, DHX33, DHX34, DHX35, DHX36, DHX37, DHX38, DHX40, DHX57, DHX58, DHX8, DHX9, DIABLO, DIAPH1, DIAPH3, DICER1, DICER1-AS1, DIDO1, DIMT1,
DIP2A, DIP2B, DIP2C, DIPK1A, DIPK2A, DIS3, DIS3L, DIS3L2, DISP1, DISP2, DISP3, DIXDC1, DKC1, DKFZP434A062, DKKL1, DLAT, DLD, DLEC1, DLEU1, DLEU2, DLG1, DLG2, DLG4, DLG5, DLGAP5,
DLK2, DLL1, DLL4, DLST, DLX1, DLX2, DLX3, DLX4, DMAC2, DMAC2L, DMAP1, DMC1, DMRT3, DMRTA1, DMRTA2, DMRTB1, DMTF1, DMTN, DMWD, DMXL1, DMXL2, DNA2, DNAAF1, DNAAF11, DNAAF19,
DNAAF2, DNAAF3, DNAAF4, DNAAF4-CCPG1, DNAAF5, DNAAF6, DNAAF8, DNAAF9, DNAH1, DNAH11, DNAH14, DNAH3, DNAH6, DNAH7, DNAI1, DNAI7, DNAJA1, DNAJA2, DNAJA3, DNAJA4, DNAJB1, DNAJB11, DNAJB12, DNAJB13, DNAJB14,
DNAJB2, DNAJB4, DNAJB5, DNAJB6, DNAJB9, DNAJC1, DNAJC10, DNAJC11, DNAJC12, DNAJC13, DNAJC14, DNAJC15, DNAJC16, DNAJC17, DNAJC18, DNAJC19, DNAJC2, DNAJC21, DNAJC22, DNAJC24, DNAJC25, DNAJC25-GNG10, DNAJC27, DNAJC27-AS1, DNAJC28,
DNAJC3, DNAJC30, DNAJC4, DNAJC5, DNAJC6, DNAJC7, DNAJC8, DNAJC9, DNAJC9-AS1, DNAL1, DNAL4, DNALI1, DNASE1, DNASE1L1, DNASE2, DNER, DNLZ, DNM1, DNM1L, DNM2, DNM3, DNMBP, DNMT1, DNMT3A, DNMT3B,
DNPEP, DNPH1, DNTTIP1, DNTTIP2, DOC2GP, DOCK1, DOCK11, DOCK2, DOCK4, DOCK5, DOCK6, DOCK7, DOCK8, DOCK8-AS1, DOCK9, DOHH, DOK1, DOK2, DOK3, DOLK, DOLPP1, DONSON, DOP1A, DOP1B, DORIP1,
DOT1L, DPAGT1, DPCD, DPEP3, DPF1, DPF2, DPF3, DPH1, DPH2, DPH3, DPH5, DPH6, DPH7, DPM1, DPM2, DPM3, DPP3, DPP7, DPP8, DPP9, DPY19L1, DPY19L2P3, DPY19L3, DPY19L4, DPY30,
DPYSL2, DPYSL3, DPYSL4, DPYSL5, DQX1, DR1, DRAM1, DRAM2, DRAP1, DRAXIN, DRC10, DRC12, DRC2, DRC3, DRC4, DRC7, DRC8, DRC9, DRD1, DRD2, DRG1, DRG2, DROSHA, DSC2, DSCAML1,
DSCC1, DSCR4, DSCR8, DSCR9, DSE, DSG2, DSN1, DSTN, DSTYK, DTD1, DTD2, DTL, DTNB, DTNBP1, DTWD1, DTWD2, DTX2, DTX3, DTX3L, DTX4, DTYMK, DUS1L, DUS2, DUS3L, DUS4L,
DUSP1, DUSP10, DUSP11, DUSP12, DUSP13B, DUSP14, DUSP16, DUSP18, DUSP19, DUSP2, DUSP21, DUSP22, DUSP23, DUSP28, DUSP29, DUSP3, DUSP4, DUSP5, DUSP6, DUSP7, DUSP8, DUSP9, DUT, DVL1, DVL2,
DVL3, DXO, DYM, DYNC1H1, DYNC1I1, DYNC1I2, DYNC1LI1, DYNC1LI2, DYNC2H1, DYNC2LI1, DYNLL1, DYNLL2, DYNLRB1, DYNLRB2, DYNLT1, DYNLT3, DYRK1A, DYRK1B, DYRK2, DYRK3, DYSF, DZANK1, DZIP1L, DZIP3, E2F1,
E2F2, E2F3, E2F4, E2F5, E2F6, E2F7, E2F8, E4F1, EAF1, EAF2, EAPP, EARS2, EBAG9, EBF1, EBI3, EBNA1BP2, EBP, EBPL, ECD, ECE1, ECE2, ECH1, ECHDC1, ECHDC2, ECHDC3,
ECHS1, ECI1, ECI2, ECM1, ECPAS, ECSIT, ECT2, EDA, EDARADD, EDC3, EDC4, EDEM1, EDEM2, EDEM3, EDF1, EDRF1, EEA1, EED, EEF1A1, EEF1AKMT1, EEF1AKMT2, EEF1AKMT3, EEF1B2, EEF1D, EEF1E1,
EEF1E1-BLOC1S5, EEF1G, EEF2, EEF2K, EEF2KMT, EEFSEC, EEIG1, EEIG2, EEPD1, EFCAB11, EFCAB12, EFCAB13, EFCAB14, EFCAB6, EFCAB7, EFCAB8, EFEMP2, EFHC1, EFHC2, EFHD1, EFHD2, EFL1, EFNA1, EFNA4, EFNB1,
EFNB2, EFR3A, EFS, EFTUD2, EGFL7, EGLN1, EGLN2, EGLN3, EGR1, EGR2, EGR3, EHBP1, EHBP1L1, EHD1, EHD2, EHD3, EHD4, EHHADH, EHMT1, EHMT2, EI24, EID1, EID2, EID2B, EIF1,
EIF1AD, EIF1AX, EIF1B, EIF2A, EIF2AK1, EIF2AK2, EIF2AK3, EIF2AK4, EIF2B1, EIF2B2, EIF2B3, EIF2B4, EIF2B5, EIF2D, EIF2S1, EIF2S2, EIF2S3, EIF3A, EIF3B, EIF3C, EIF3D, EIF3E, EIF3F, EIF3G, EIF3H,
EIF3I, EIF3J, EIF3K, EIF3L, EIF3M, EIF4A1, EIF4A2, EIF4A3, EIF4B, EIF4E, EIF4E2, EIF4EBP1, EIF4EBP2, EIF4EBP3, EIF4ENIF1, EIF4G1, EIF4G2, EIF4G3, EIF4H, EIF5, EIF5A, EIF5A2, EIF5B, EIF6, ELAC1,
ELAC2, ELAPOR1, ELAPOR2, ELAVL1, ELAVL3, ELF1, ELF3, ELF4, ELK1, ELK3, ELK4, ELL, ELL2, ELL3, ELMO1, ELMO2, ELMOD2, ELMOD3, ELN, ELOF1, ELOVL1, ELOVL2, ELOVL3, ELOVL5, ELOVL6,
ELOVL7, ELP1, ELP2, ELP3, ELP4, ELP5, ELP6, EMB, EMC1, EMC10, EMC2, EMC3, EMC4, EMC6, EMC7, EMC8, EMC9, EMD, EME1, EME2, EMG1, EMID1, EML1, EML2, EML3,
EML4, EML5, EML6, EMP2, EMP3, EMSY, EN1, ENAH, ENC1, ENDOD1, ENDOG, ENDOV, ENGASE, ENHO, ENKD1, ENKUR, ENO1, ENO1-AS1, ENO2, ENO3, ENO4, ENOPH1, ENOSF1, ENOX1, ENOX2,
ENPP4, ENPP5, ENSA, ENTPD3, ENTPD3-AS1, ENTPD4, ENTPD5, ENTPD6, ENTPD7, ENTPD8, ENTR1, ENTREP2, ENTREP3, ENY2, EOGT, EOLA1, EOLA2, EOMES, EP300, EP400, EP400P1, EPAS1, EPB41, EPB41L2, EPB41L3,
EPB41L4A, EPB41L4A-AS1, EPB41L4B, EPB41L5, EPB42, EPC1, EPC2, EPCAM, EPCIP-AS1, EPG5, EPHA1, EPHA10, EPHA2, EPHA7, EPHB1, EPHB3, EPHB4, EPHB6, EPHX1, EPHX2, EPM2A, EPM2AIP1, EPN1, EPN2, EPOP,
EPOR, EPRS1, EPS15, EPS15L1, EPS8, EPS8L3, ERAL1, ERAP1, ERAP2, ERBB2, ERBB3, ERBIN, ERC1, ERC2, ERCC1, ERCC2, ERCC3, ERCC4, ERCC5, ERCC6, ERCC6L, ERCC6L2, ERCC6L2-AS1, ERCC8, EREG,
ERF, ERG28, ERGIC1, ERGIC2, ERGIC3, ERH, ERI1, ERI2, ERI3, ERICH1, ERICH6, ERLEC1, ERLIN1, ERLIN2, ERMAP, ERMARD, ERMN, ERMP1, ERN1, ERO1A, ERO1B, ERP29, ERP44, ERRFI1, ERV3-1,
ERVFRD-1, ERVK13-1, ESAM, ESCO1, ESCO2, ESD, ESF1, ESPL1, ESPN, ESPNL, ESPNP, ESR2, ESRP2, ESRRA, ESS2, ESYT1, ESYT2, ETAA1, ETF1, ETFA, ETFB, ETFBKMT, ETFDH, ETFRF1, ETHE1,
ETNK1, ETNK2, ETS1, ETS2, ETV1, ETV2, ETV3, ETV4, ETV5, ETV6, EVA1B, EVI5, EVI5L, EVL, EVPL, EVPLL, EWSR1, EXD1, EXD2, EXD3, EXO1, EXO5, EXOC1, EXOC2, EXOC3,
EXOC3-AS1, EXOC3L1, EXOC3L4, EXOC4, EXOC5, EXOC6, EXOC6B, EXOC7, EXOC8, EXOG, EXOSC1, EXOSC10, EXOSC2, EXOSC3, EXOSC4, EXOSC5, EXOSC6, EXOSC7, EXOSC8, EXOSC9, EXPH5, EXT1, EXT2, EXTL2, EXTL3,
EYA3, EZH1, EZH2, EZR, F11R, F2R, F2RL3, F3, F8, F8A1, FA2H, FAAH, FAAP100, FAAP20, FAAP24, FABP1, FABP5, FABP5P3, FABP6, FADD, FADS1, FADS2, FADS3, FADS6, FAF1,
FAF2, FAH, FAHD1, FAHD2A, FAHD2B, FAIM, FAM107B, FAM110A, FAM110B, FAM111A, FAM114A1, FAM114A2, FAM117A, FAM117B, FAM120A, FAM120AOS, FAM120B, FAM120C, FAM124B, FAM131A, FAM131B, FAM131C, FAM133B, FAM135A, FAM13A,
FAM13B, FAM13C, FAM149B1, FAM151B, FAM156A, FAM161A, FAM161B, FAM162A, FAM163A, FAM163B, FAM167A, FAM167B, FAM168A, FAM168B, FAM171A1, FAM171A2, FAM171B, FAM174A, FAM174C, FAM177A1, FAM181B, FAM184A, FAM185A, FAM193A, FAM193B,
FAM199X, FAM201A, FAM204A, FAM20B, FAM216A, FAM217B, FAM218A, FAM219A, FAM219B, FAM220A, FAM221A, FAM221B, FAM222A, FAM222B, FAM227A, FAM227B, FAM228B, FAM229B, FAM234A, FAM234B, FAM241A, FAM241B, FAM24A, FAM24B, FAM24B-CUZD1,
FAM32A, FAM3A, FAM3C, FAM43A, FAM47E, FAM50A, FAM50B, FAM53A, FAM53B, FAM53C, FAM76A, FAM76B, FAM78A, FAM78B, FAM81A, FAM86C1P, FAM86C2P, FAM86DP, FAM86EP, FAM86FP, FAM86HP, FAM89A, FAM89B, FAM8A1, FAM91A1,
FAN1, FANCA, FANCB, FANCC, FANCD2, FANCE, FANCF, FANCG, FANCI, FANCL, FANCM, FANK1, FAR1, FARP1, FARP2, FARS2, FARSA, FARSB, FAS, FASN, FASTK, FASTKD1, FASTKD2, FASTKD3, FASTKD5,
FAT1, FAU, FBF1, FBH1, FBL, FBRSL1, FBXL12, FBXL13, FBXL14, FBXL15, FBXL17, FBXL18, FBXL19, FBXL19-AS1, FBXL2, FBXL20, FBXL21P, FBXL3, FBXL4, FBXL5, FBXL6, FBXL7, FBXL8, FBXL9P, FBXO10,
FBXO11, FBXO15, FBXO17, FBXO2, FBXO21, FBXO22, FBXO24, FBXO25, FBXO27, FBXO28, FBXO3, FBXO30, FBXO31, FBXO32, FBXO33, FBXO34, FBXO36, FBXO38, FBXO4, FBXO41, FBXO42, FBXO43, FBXO44, FBXO45, FBXO46,
FBXO47, FBXO48, FBXO5, FBXO6, FBXO7, FBXO8, FBXO9, FBXW11, FBXW2, FBXW4, FBXW5, FBXW7, FBXW8, FBXW9, FCER1G, FCF1, FCGR2A, FCHO1, FCHO2, FCHSD1, FCHSD2, FCRLA, FCRLB, FCSK, FDFT1,
FDPS, FDX1, FDX2, FDXACB1, FDXR, FECH, FEM1A, FEM1B, FEM1C, FEN1, FER, FERMT1, FERMT2, FERMT3, FERRY3, FES, FEZ2, FFAR1, FGD2, FGD3, FGD6, FGF1, FGF11, FGF13, FGF14-IT1,
FGF18, FGF19, FGF2, FGF22, FGF5, FGF7, FGF8, FGF9, FGFBP3, FGFR1, FGFR1OP2, FGFR2, FGFR3, FGFR4, FGFRL1, FGG, FGGY, FH, FHIP1A, FHIP1B, FHIP2A, FHIP2B, FHIT, FHL3, FHOD1,
FHOD3, FIBCD1, FIBP, FICD, FIG4, FIGN, FIGNL1, FIGNL2, FIMP1, FIP1L1, FIRRM, FIS1, FITM2, FIZ1, FJX1, FKBP10, FKBP14, FKBP15, FKBP1A, FKBP1A-SDCBP2, FKBP1B, FKBP2, FKBP3, FKBP4, FKBP5,
FKBP7, FKBP8, FKBP9, FKBPL, FKRP, FKTN, FLAD1, FLCN, FLI1, FLII, FLJ13224, FLJ21408, FLJ30679, FLJ33534, FLJ36000, FLJ36777, FLJ37035, FLJ42351, FLJ44511, FLNA, FLNB, FLNC, FLOT1, FLOT2, FLT3,
FLT3LG, FLVCR1, FLVCR1-DT, FLYWCH1, FLYWCH2, FMC1, FMN2, FMNL1, FMNL2, FMNL3, FMO4, FMO5, FMR1, FMR1NB, FN1, FN3K, FN3KRP, FNBP1, FNBP1L, FNBP4, FNDC10, FNDC11, FNDC3A, FNDC3B, FNDC5,
FNDC8, FNIP1, FNIP2, FNTA, FNTB, FOCAD, FOS, FOSB, FOSL1, FOSL2, FOXA1, FOXA3, FOXC1, FOXD1, FOXD2, FOXD3, FOXG1, FOXH1, FOXJ1, FOXJ2, FOXJ3, FOXK1, FOXK2, FOXL2, FOXL2NB,
FOXM1, FOXN2, FOXN4, FOXO1, FOXO3, FOXO4, FOXO6, FOXP1, FOXP4, FOXRED1, FOXRED2, FOXS1, FPGS, FPGT, FPGT-TNNI3K, FRA10AC1, FRAS1, FRAT1, FRAT2, FREM2, FRG1, FRG1BP, FRMD3, FRMD5, FRMD6,
FRMD6-AS1, FRMD8, FRRS1, FRS2, FRS3, FRYL, FSAF1, FSBP, FSCN1, FSD1, FSD1L, FSIP1, FSTL3, FSTL4, FTCDNL1, FTH1, FTL, FTO, FTSJ1, FTSJ3, FTX, FUBP1, FUBP3, FUCA1, FUCA2,
FUNDC1, FUNDC2, FUNDC2P2, FURIN, FUS, FUT2BP, FUT4, FUT8, FUT9, FUZ, FXN, FXR1, FXR2, FXYD3, FXYD5, FXYD7, FYCO1, FYN, FYTTD1, FZD1, FZD10, FZD2, FZD3, FZD4, FZD5,
FZD6, FZD7, FZD8, FZD9, FZR1, G0S2, G2E3, G3BP1, G3BP2, G6PC3, G6PD, GAA, GAB1, GAB2, GABARAP, GABARAPL1, GABARAPL2, GABBR1, GABBR2, GABPA, GABPB1, GABPB1-IT1, GABPB2, GABRB3, GABRE,
GABRQ, GAD1, GADD45A, GADD45B, GADD45G, GADD45GIP1, GAK, GAL, GAL3ST4, GALC, GALE, GALK1, GALK2, GALM, GALNS, GALNT1, GALNT10, GALNT11, GALNT12, GALNT16, GALNT18, GALNT2, GALNT4, GALNT5, GALNT6,
GALNT7, GALNT9, GALR3, GALT, GAMT, GAN, GANAB, GANC, GAPDH, GAPVD1, GAR1, GAREM1, GAREM2, GARIN1A, GARIN5A, GARRE1, GARS1, GART, GAS1, GAS2L1, GAS2L3, GAS5, GAS6, GATA3, GATA6,
GATAD1, GATAD2A, GATAD2B, GATB, GATC, GATD1, GATD3, GATM, GBA1, GBA1LP, GBA2, GBE1, GBF1, GBGT1, GBP3, GBP4, GBP6, GBX1, GBX2, GCAT, GCC1, GCC2, GCDH, GCFC2, GCH1,
GCHFR, GCLC, GCLM, GCN1, GCSH, GDA, GDAP1, GDAP1L1, GDAP2, GDE1, GDF11, GDF15, GDF2, GDF5, GDF9, GDI1, GDI2, GDPD1, GDPD3, GDPD5, GDPGP1, GEMIN2, GEMIN4, GEMIN5, GEMIN6,
GEMIN7, GEMIN8, GEMIN8P4, GEN1, GET3, GET4, GFER, GFI1, GFI1B, GFM1, GFM2, GFOD1, GFOD2, GFPT1, GGA1, GGA2, GGA3, GGACT, GGCT, GGCX, GGH, GGN, GGNBP1, GGNBP2, GGPS1,
GGT7, GH1, GHDC, GHITM, GHRL, GHSR, GID4, GID8, GIGYF2, GIMAP1, GIMAP5, GIN1, GINM1, GINS1, GINS2, GINS3, GINS4, GIPC1, GIPR, GIT1, GIT2, GJA10, GJA3, GJA4, GJC1,
GJC2, GJC3, GJD3, GK, GK5, GKAP1, GLA, GLB1, GLB1L, GLB1L2, GLCCI1, GLCE, GLDC, GLE1, GLG1, GLI1, GLI2, GLI3, GLI4, GLIPR1L2, GLIPR2, GLIS1, GLIS2, GLMN, GLMP,
GLO1, GLOD4, GLP1R, GLRA1, GLRX, GLRX2, GLRX3, GLRX5, GLS, GLS2, GLT1D1, GLT8D1, GLTP, GLTPD2, GLUD1, GLUD2, GLUL, GLYCTK, GLYR1, GM2A, GMCL1, GMDS, GMEB1, GMEB2, GMFB,
GMFG, GMIP, GMNN, GMPPA, GMPPB, GMPR, GMPR2, GMPS, GNA11, GNA12, GNA13, GNAI2, GNAI3, GNAL, GNAO1, GNAO1-AS1, GNAQ, GNAS-AS1, GNAZ, GNB1, GNB1L, GNB2, GNB4, GNG10, GNG2,
GNG3, GNG4, GNG5, GNGT2, GNL1, GNL2, GNL3, GNL3L, GNPAT, GNPDA1, GNPDA2, GNPNAT1, GNPTAB, GNPTG, GNRHR2, GNS, GOLGA1, GOLGA2, GOLGA3, GOLGA4, GOLGA5, GOLGA7, GOLGA7B, GOLGA8A, GOLGA8B,
GOLGB1, GOLIM4, GOLM1, GOLM2, GOLPH3, GOLPH3L, GOLT1A, GOLT1B, GON4L, GON7, GOPC, GORAB, GORASP1, GORASP2, GOSR1, GOSR2, GOT1, GOT1L1, GOT2, GP1BB, GP5, GP6, GPAA1, GPALPP1, GPAM,
GPANK1, GPAT3, GPAT4, GPATCH1, GPATCH11, GPATCH2, GPATCH2L, GPATCH3, GPATCH4, GPATCH8, GPBP1, GPBP1L1, GPC1, GPC5, GPC6, GPCPD1, GPD1L, GPD2, GPER1, GPHN, GPHRA, GPHRB, GPI, GPKOW, GPN1,
GPN2, GPN3, GPR107, GPR108, GPR132, GPR135, GPR137, GPR137C, GPR142, GPR148, GPR153, GPR155, GPR157, GPR158, GPR160, GPR176, GPR180, GPR183, GPR19, GPR20, GPR25, GPR27, GPR3, GPR32, GPR35,
GPR37, GPR37L1, GPR39, GPR62, GPR63, GPR65, GPR68, GPR75, GPR78, GPR85, GPRASP1, GPRASP3, GPRC5A, GPRC5B, GPRC5C, GPRIN1, GPS1, GPS2, GPSM1, GPSM2, GPSM3, GPT, GPT2, GPX1, GPX3,
GPX4, GRAMD1A, GRAMD1B, GRAMD1C, GRAP, GRB10, GRB14, GRB2, GRB7, GREB1L, GRHL1, GRHPR, GRIK3, GRIK4, GRIN1, GRIN2A, GRIN2D, GRIN3B, GRINA, GRIPAP1, GRK2, GRK3, GRK4, GRK5, GRK6,
GRM1, GRM2, GRM4, GRM8, GRN, GRPEL1, GRPEL2, GRSF1, GRTP1, GRWD1, GSDMD, GSDME, GSE1, GSK3A, GSK3B, GSKIP, GSN, GSPT1, GSPT2, GSR, GSS, GSTA4, GSTCD, GSTK1, GSTM1,
GSTM2, GSTM4, GSTO1, GSTO2, GSTP1, GSTT2, GSTZ1, GTF2A1, GTF2A2, GTF2B, GTF2E1, GTF2E2, GTF2F1, GTF2F2, GTF2H1, GTF2H2, GTF2H2C, GTF2H2C_2, GTF2H3, GTF2H4, GTF2H5, GTF2I, GTF2IRD1, GTF2IRD2, GTF2IRD2B,
GTF3A, GTF3C1, GTF3C2, GTF3C3, GTF3C4, GTF3C5, GTF3C6, GTPBP1, GTPBP10, GTPBP2, GTPBP3, GTPBP4, GTPBP6, GTPBP8, GTSE1, GTSE1-DT, GTSF1, GUCD1, GUCY2EP, GUF1, GUK1, GULP1, GUSB, GUSBP1, GUSBP11,
GUSBP2, GUSBP4, GXYLT1, GXYLT2, GYG1, GYPC, GYS1, GZF1, GZMH, H1-0, H1-1, H1-10, H1-10-AS1, H1-2, H1-3, H1-4, H1-5, H19, H2AC11, H2AC12, H2AC13, H2AC14, H2AC15, H2AC16, H2AC17,
H2AC20, H2AC21, H2AC25, H2AC4, H2AC6, H2AC7, H2AC8, H2AJ, H2AX, H2AZ1, H2AZ2, H2BC11, H2BC12, H2BC13, H2BC14, H2BC15, H2BC17, H2BC18, H2BC21, H2BC26, H2BC3, H2BC4, H2BC5, H2BC6, H2BC7,
H2BC8, H2BC9, H2BP2, H3-3A, H3-3B, H3C1, H3C10, H3C11, H3C12, H3C13, H3C2, H3C3, H3C4, H3C6, H3C7, H3C8, H3P6, H4C1, H4C11, H4C12, H4C14, H4C16, H4C2, H4C3, H4C4,
H4C5, H4C6, H4C8, H4C9, H6PD, HAAO, HABP4, HACD1, HACD2, HACD3, HACE1, HACL1, HACL2, HADH, HADHA, HADHB, HAGH, HAGHL, HAP1, HAPLN3, HAPSTR1, HARBI1, HARS1, HARS2, HAS2,
HAS3, HASPIN, HAT1, HAUS1, HAUS2, HAUS3, HAUS4, HAUS5, HAUS6, HAUS7, HAUS8, HAX1, HBBP1, HBD, HBEGF, HBP1, HBQ1, HBS1L, HBZ, HCCS, HCFC1, HCFC1R1, HCFC2, HCG11, HCG18,
HCG25, HCLS1, HCN2, HCN3, HCN4, HCRT, HCRTR1, HCST, HDAC1, HDAC10, HDAC11, HDAC2, HDAC3, HDAC4, HDAC5, HDAC6, HDAC7, HDAC8, HDAC9, HDDC2, HDDC3, HDGF, HDGFL2, HDGFL3, HDHD2,
HDHD3, HDHD5, HDHD5-AS1, HDIP1, HDLBP, HEATR1, HEATR3, HEATR5A, HEATR5B, HEATR6, HEBP1, HEBP2, HECA, HECTD1, HECTD2, HECTD3, HECTD4, HECW1, HECW2, HEG1, HELB, HELLS, HELQ, HELZ, HELZ2,
HEMK1, HEMK2, HENMT1, HEPH, HERC1, HERC2, HERC2P2, HERC3, HERC4, HERC5, HERC6, HERPUD1, HERPUD2, HES1, HES3, HES4, HES6, HES7, HEXA, HEXA-AS1, HEXB, HEXD, HEXIM1, HEXIM2, HEY1,
HEY2, HEYL, HFE, HFM1, HGFAC, HGH1, HGS, HGSNAT, HHATL, HHEX, HIBADH, HIBCH, HIC1, HIC2, HIF1A, HIF1AN, HIGD1A, HIGD2A, HIGD2B, HIKESHI, HILPDA, HINFP, HINT1, HINT2, HINT3,
HIP1, HIP1R, HIPK1, HIPK2, HIPK3, HIRA, HIRIP3, HIVEP1, HIVEP2, HIVEP3, HJURP, HJV, HK2, HLA-A, HLA-DMA, HLA-DMB, HLA-DQA1, HLA-DQB1, HLA-E, HLA-G, HLCS, HLF, HLTF, HLX, HM13,
HMBOX1, HMBS, HMCES, HMCN1, HMG20A, HMG20B, HMGA1, HMGB1, HMGB2, HMGB3, HMGCL, HMGCR, HMGCS1, HMGN1, HMGN2, HMGN3, HMGN4, HMGN5, HMGXB3, HMGXB4, HMMR, HMOX1, HMOX2, HMX2, HMX3,
HNF1A-AS1, HNF1B, HNMT, HNRNPA0, HNRNPA1, HNRNPA1L2, HNRNPA1P10, HNRNPA2B1, HNRNPA3, HNRNPAB, HNRNPC, HNRNPD, HNRNPDL, HNRNPF, HNRNPH1, HNRNPH2, HNRNPH3, HNRNPK, HNRNPL, HNRNPLL, HNRNPM, HNRNPR, HNRNPU, HNRNPUL1, HNRNPUL2,
HNRNPUL2-BSCL2, HOMER1, HOMER3, HOMEZ, HOOK1, HOOK2, HOOK3, HORMAD1, HORMAD2, HOTAIRM1, HOXA1, HOXA10, HOXA10-HOXA9, HOXA3, HOXA5, HOXB13, HOXB2, HOXB4, HOXB5, HOXB6, HOXB7, HOXB9, HOXC10, HOXC11, HOXC13,
HOXC4, HOXC5, HOXC6, HOXC9, HP1BP3, HPCA, HPCAL1, HPD, HPF1, HPGD, HPN, HPRT1, HPS1, HPS3, HPS4, HPS5, HPS6, HR, HRAS, HRC, HRH3, HRK, HROB, HS1BP3, HS2ST1,
HS3ST3A1, HS3ST3B1, HS3ST5, HS6ST1, HS6ST3, HSBP1, HSBP1L1, HSCB, HSD11B1L, HSD17B1, HSD17B10, HSD17B11, HSD17B12, HSD17B14, HSD17B4, HSD17B6, HSD17B7, HSD17B8, HSD3B7, HSDL1, HSDL2, HSF1, HSF2, HSF2BP, HSF4,
HSP90AA1, HSP90AB1, HSP90B1, HSPA12B, HSPA13, HSPA14, HSPA1L, HSPA2, HSPA4, HSPA4L, HSPA5, HSPA6, HSPA8, HSPA9, HSPB1, HSPB2, HSPB2-C11orf52, HSPB6, HSPB7, HSPB9, HSPBAP1, HSPBP1, HSPD1, HSPE1, HSPE1-MOB4,
HSPG2, HSPH1, HTATIP2, HTATSF1, HTR1A, HTR5A, HTR7, HTR7P1, HTRA2, HTT, HTT-AS, HULC, HUNK, HUS1, HUS1B, HUWE1, HYAL2, HYAL3, HYCC1, HYCC2, HYDIN, HYI, HYKK, HYLS1, HYMAI,
HYOU1, HYPK, IAH1, IARS1, IARS2, IBA57, IBTK, ICA1, ICA1L, ICAM1, ICAM4, ICAM5, ICE1, ICE2, ICMT, ICOSLG, ID1, ID2, ID3, ID4, IDE, IDH1, IDH2, IDH3A, IDH3B,
IDH3G, IDI1, IDNK, IDS, IDUA, IER2, IER3, IER3IP1, IER5, IER5L, IFFO1, IFI16, IFI27L1, IFI30, IFI35, IFI6, IFIH1, IFIT1, IFIT2, IFIT3, IFITM1, IFITM2, IFITM3, IFITM5, IFNAR1,
IFNAR2, IFNG, IFNGR1, IFNGR2, IFRD1, IFRD2, IFT122, IFT140, IFT172, IFT20, IFT22, IFT25, IFT27, IFT38, IFT43, IFT46, IFT52, IFT57, IFT74, IFT80, IFT81, IFT88, IFTAP, IGBP1, IGDCC3,
IGF1R, IGF2BP1, IGF2BP2, IGF2BP3, IGF2R, IGFALS, IGFBP2, IGFBP3, IGFBP4, IGFBP6, IGFBP7, IGFLR1, IGHMBP2, IGSF10, IGSF3, IGSF8, IGSF9, IGSF9B, IK, IKBIP, IKBKB, IKBKE, IKBKG, IKZF1, IKZF2,
IKZF4, IKZF5, IL10RA, IL10RB, IL11RA, IL12A, IL12B, IL13, IL13RA1, IL15RA, IL17D, IL17RA, IL17RB, IL17RC, IL17RD, IL18, IL1RN, IL20, IL20RB, IL27, IL27RA, IL2RG, IL36B, IL3RA, IL4,
IL40, IL4I1, IL4R, IL5RA, IL6, IL6R, IL6ST, ILF2, ILF3, ILK, ILKAP, ILRUN, IMMP1L, IMMP2L, IMMT, IMP3, IMP4, IMPA1, IMPA2, IMPACT, IMPDH1, IMPDH2, INA, INAFM1, INAVA,
INCA1, INCENP, INF2, ING1, ING2, ING3, ING4, ING5, INHA, INHBB, INHBE, INIP, INKA1, INKA2, INO80, INO80B, INO80B-WBP1, INO80C, INO80D, INO80E, INPP4A, INPP5A, INPP5B, INPP5D, INPP5E,
INPP5F, INPP5K, INPPL1, INSIG1, INSIG2, INSM1, INSM2, INSR, INSRR, INSYN1, INSYN2B, INTS1, INTS10, INTS11, INTS12, INTS13, INTS15, INTS2, INTS3, INTS4, INTS5, INTS6, INTS6L, INTS7, INTS8,
INTS9, INTU, INVS, IP6K1, IP6K2, IP6K3, IPMK, IPO11, IPO13, IPO4, IPO5, IPO7, IPO8, IPO9, IPPK, IQCB1, IQCC, IQCE, IQCH, IQCK, IQCN, IQGAP1, IQGAP2, IQGAP3, IQSEC3,
IQUB, IRAG1-AS1, IRAG2, IRAK1, IRAK1BP1, IRAK2, IRAK4, IREB2, IRF1, IRF2, IRF2BP1, IRF2BP2, IRF2BPL, IRF3, IRF4, IRF5, IRF6, IRF7, IRF9, IRGM, IRGQ, IRS1, IRS2, IRX2, IRX3,
IRX5, ISCA1, ISCA2, ISCU, ISG15, ISG20, ISG20L2, ISL2, ISLR2, ISOC1, ISOC2, IST1, ISY1, ISY1-RAB43, ISYNA1, ITCH, ITFG1, ITFG2, ITGA2B, ITGA3, ITGA4, ITGA5, ITGA6, ITGA9, ITGAL,
ITGAV, ITGAX, ITGB1, ITGB1BP1, ITGB2, ITGB3, ITGB3BP, ITGB5, ITGB8, ITIH1, ITM2A, ITM2B, ITM2C, ITPA, ITPK1, ITPKA, ITPKB, ITPKC, ITPR1, ITPR2, ITPR3, ITPRIP, ITPRIPL1, ITPRIPL2, ITSN1,
ITSN2, IVD, IVNS1ABP, IWS1, IZUMO1, IZUMO2, IZUMO4, JADE1, JADE2, JADE3, JAG1, JAG2, JAGN1, JAK1, JAK2, JAK3, JAM3, JARID2, JAZF1, JAZF1-AS1, JCAD, JDP2, JKAMP, JMJD1C, JMJD4,
JMJD6, JMJD7, JMJD7-PLA2G4B, JMJD8, JMY, JOSD1, JOSD2, JPT1, JPT2, JPX, JRK, JRKL, JTB, JUN, JUNB, JUND, JUP, KANK1, KANK2, KANK3, KANK4, KANSL1, KANSL1L, KANSL2, KANSL3,
KARS1, KAT14, KAT2A, KAT2B, KAT5, KAT6A, KAT6B, KAT7, KAT8, KATNA1, KATNAL1, KATNB1, KATNBL1, KATNIP, KAZALD1, KBTBD2, KBTBD3, KBTBD4, KBTBD6, KBTBD7, KBTBD8, KCMF1, KCNA3, KCNAB2, KCNB1,
KCNC1, KCNC3, KCNC4, KCND1, KCNE1, KCNE2, KCNE3, KCNG2, KCNG3, KCNH1, KCNH2, KCNH4, KCNH5, KCNH6, KCNH8, KCNJ11, KCNJ12, KCNJ4, KCNJ6, KCNK1, KCNK12, KCNK15, KCNK3, KCNK5, KCNMA1,
KCNMB3, KCNMB4, KCNN2, KCNN3, KCNN4, KCNQ1OT1, KCNQ3, KCNQ5, KCNRG, KCNS2, KCNS3, KCNT1, KCNT2, KCTD1, KCTD10, KCTD11, KCTD12, KCTD13, KCTD15, KCTD16, KCTD17, KCTD18, KCTD19, KCTD2, KCTD20,
KCTD21, KCTD3, KCTD5, KCTD6, KCTD7, KCTD9, KDELR1, KDELR2, KDELR3, KDF1, KDM1A, KDM1B, KDM2A, KDM2B, KDM3A, KDM3B, KDM4A, KDM4B, KDM4C, KDM4D, KDM5A, KDM5B, KDM5C, KDM5D, KDM6A,
KDM6B, KDM7A, KDM8, KDSR, KEAP1, KEL, KGD4, KHDC1, KHDC4, KHDRBS1, KHDRBS3, KHK, KHNYN, KHSRP, KIAA0040, KIAA0232, KIAA0319, KIAA0319L, KIAA0513, KIAA0586, KIAA0753, KIAA0825, KIAA0930, KIAA1143, KIAA1191,
KIAA1328, KIAA1549, KIAA1549L, KIAA1586, KIAA1671, KIAA1958, KIAA2013, KICS2, KIDINS220, KIF11, KIF13A, KIF13B, KIF14, KIF15, KIF16B, KIF17, KIF18A, KIF18B, KIF1B, KIF1C, KIF20A, KIF20B, KIF21A, KIF21B, KIF22,
KIF23, KIF24, KIF26A, KIF26B, KIF27, KIF2A, KIF2C, KIF3A, KIF3B, KIF3C, KIF4A, KIF5A, KIF5B, KIF5C, KIF6, KIF7, KIF9, KIFAP3, KIFBP, KIFC1, KIFC2, KIFC3, KIN, KIRREL1, KISS1R,
KIT, KITLG, KIZ, KLC1, KLC2, KLC3, KLC4, KLF1, KLF10, KLF11, KLF13, KLF15, KLF16, KLF2, KLF3, KLF4, KLF5, KLF6, KLF7, KLF9, KLHDC1, KLHDC10, KLHDC2, KLHDC3, KLHDC4,
KLHDC8B, KLHDC9, KLHL10, KLHL11, KLHL12, KLHL15, KLHL17, KLHL18, KLHL2, KLHL20, KLHL21, KLHL22, KLHL23, KLHL24, KLHL25, KLHL26, KLHL27, KLHL28, KLHL29, KLHL30, KLHL32, KLHL36, KLHL40, KLHL42, KLHL5,
KLHL6, KLHL7, KLHL8, KLHL9, KLK1, KLK13, KLK8, KLLN, KLRB1, KLRG2, KMT2A, KMT2B, KMT2C, KMT2D, KMT2E, KMT5A, KNL1, KNOP1, KNSTRN, KNTC1, KPNA1, KPNA2, KPNA3, KPNA4, KPNA5,
KPNA6, KPNB1, KPTN, KRABD3, KRABD4, KRAS, KRCC1, KREMEN1, KREMEN2, KRI1, KRIT1, KRR1, KRT13, KRT15, KRT16, KRT17, KRT18, KRT19, KRT3, KRT8, KRTAP10-6, KRTAP5-10, KRTAP5-5, KRTCAP2, KRTCAP3,
KSR1, KSR2, KTI12, KTN1, KTN1-AS1, KXD1, KYAT1, KYAT3, KYNU, L1CAM, L1TD1, L2HGDH, L3HYPDH, L3MBTL1, L3MBTL2, L3MBTL3, LACC1, LACTB, LACTB2, LAGE3, LALBA, LAMA1, LAMA5, LAMB2, LAMB3,
LAMC1, LAMC2, LAMC3, LAMP1, LAMP2, LAMTOR1, LAMTOR2, LAMTOR3, LAMTOR4, LAMTOR5, LANCL1, LANCL2, LANCL3, LAP3, LAPTM4A, LAPTM4B, LAPTM5, LARGE1, LARGE2, LARP1, LARP1B, LARP4, LARP4B, LARP7, LARS1,
LARS2, LAS1L, LASP1, LAT2, LATS1, LATS2, LAX1, LBH, LBR, LBX2, LCA5, LCA5L, LCLAT1, LCMT1, LCMT2, LCN15, LCN2, LCN8, LCOR, LCORL, LCP1, LCP2, LCTL, LDAH, LDB1,
LDHA, LDHB, LDHD, LDLR, LDLRAD3, LDLRAD4, LDLRAP1, LEF1, LEKR1, LEMD2, LEMD3, LENG1, LENG8, LENG9, LEO1, LEPR, LEPROT, LEPROTL1, LETM1, LETM2, LETMD1, LGALS1, LGALS3BP, LGALS8, LGALS8-AS1,
LGALSL, LGI4, LGMN, LGR4, LGR6, LHB, LHFPL2, LHFPL4, LHFPL5, LHPP, LHX2, LHX3, LHX4, LHX6, LIAS, LIAT1, LIG1, LIG3, LIG4, LIMA1, LIMD1, LIMD2, LIMK1, LIMK2, LIMS1,
LIN28B, LIN37, LIN52, LIN54, LIN7B, LIN7C, LIN9, LINC00029, LINC00102, LINC00111, LINC00115, LINC00160, LINC00173, LINC00200, LINC00221, LINC00226, LINC00235, LINC00239, LINC00240, LINC00265, LINC00273, LINC00313, LINC00324, LINC00339, LINC00466,
LINC00467, LINC00471, LINC00475, LINC00482, LINC00526, LINC00574, LINC00612, LINC00652, LINC01011, LINC01194, LINC01465, LINC01547, LINC01551, LINC01600, LINC01621, LINC01816, LINC01963, LINC02210, LINC02693, LINC02716, LINC02860, LINC02870, LINC02872, LINC02875, LINC02897
